IKZF4 (IKAROS family zinc finger 4)
Homo sapiens, ChEA3 tissue library, liver

Content: genes co-expressed with the factor in samples of this tissue

Co-expressed genes (300):
KDM2A, DDX42, TTC17, FNBP4, RGPD6, TSC1, ZBTB40, CLSTN3, GOLGA6L9, ASXL1, OCRL, BRD2, NPHP3, LRRC39, KCND1, POFUT2, RAB5B, ZMYM3, ATP2A2, SETD5, SIPA1L1, ZNF177, SRRM2, CPSF7, ACIN1,
RBM6, SRSF11, HNRNPUL2, YTHDC1, UBP1, MSL1, TNPO2, OPN1SW, ZNF558, SRSF4, ZNF224, GNB3, AP1G1, STX16, ZNF160, NRDC, ZNF334, RBM25, SF1, ZKSCAN8, GANAB, RNF112, PHF8, ZFHX2, SUPT7L,
PRPS1P2, HERC2P9, RP11-114H24.2, DPY19L3, PBX2, BAZ2A, COL4A5, KDM5C, GUCA1B, SOS1, CELF1, NR2C2, EBF4, TMEM131, ZBTB5, RBM39, MYSM1, UBAP1L, SRRM5, TSSK3, CAPRIN2, ANAPC4, NKTR, FOXJ3, DCAF5,
HMGB3P24, FAF2, MAGED4B, ZC3H7A, GBF1, RP11-91P24.1, PAPOLA, DNAJB5, TMEM214, WASH5P, RBPJ, NPIPA1, GARIN1A, MAGED1, NLGN2, ZNF10, SKI, SEC31A, TBL1X, TUT4, PPP4R3A, MAGOH2P, C15orf62, COL4A6, DYNC1LI2,
AFDN, CDRT4, BCORL1, CEACAM19, CNOT3, ATXN7L3, RERE, OTUD3, AC004985.12, PCYT1A, KPNA1, SCMH1, EWSR1, ZNF155, SLC35E2B, ZNF189, FBXO11, BTN2A3P, RP11-274B21.4, HNRNPH3, SEC61A1, TNFRSF10B, NISCH, CASC3, SEL1L,
ZNF561, ZNF592, GLYR1, ADCY6, QRICH1, PRSS46P, PHF1, C21orf140, CNOT12, WASH6P, ZNF391, NT5C2, RP11-311P8.2, RBM5, FAM193A, CPT1B, SUGP2, YY1AP1, ATXN2L, LCN9, STT3B, AC138969.4, SEC63, TBC1D3K, XXBAC-B562F10.11,
VPS39, TSPYL2, RP11-861E21.3, ZNF621, DVL3, RBSN, CAPN12, CCDC93, NXF1, GRIPAP1, VANGL2, ZDHHC5, RAB15, TAS2R5, ZNF318, MSANTD2, DRC2, CHKA, CSRNP2, GS1-124K5.10, PRDM10, HP1BP3, RP11-206L10.2, PLEKHH1, ZNF204P,
LUC7L3, MAST2, CCNL2, SECISBP2L, CCDC136, CEP95, RBM26, ENTPD4, STAT2, CATSPERH, SIN3B, SUPT6H, CNTROB, PRPF39, MBD1, FKBP10, ZNF248, POU5F1P3, C5, GOLGA6L4, AC011290.5, GPR107, UBQLNL, RPL5P30, PRKCSH,
SMARCA1, PDCL3P4, PAIP1P1, LIG4, POLI, RP11-33O4.2, NUMB, SLC25A36, RALGAPB, PLAC8L1, DDX17, C3orf62, FAM193B, H2BW2, DNAAF8, LMBR1L, SMG6, PHF2, HSPA5, RP4-740C4.5, SDK1, CNKSR1, EGFL8, HNRNPDL, JADE3,
MFGE8, SALL4, RP11-390G14.1, OSBP, DOCK3, CCDC39, WDR59, ARHGEF17, RP11-521C10.1, CDK13, TTC3, RP11-578O24.2, SYNGAP1, SLC1A3, SLC12A4, PAXBP1, PRKXP1, ARCN1, PNISR, QRICH2, RP11-231C14.4, PLXNA3, CNTN3, UBA1, SKIC2,
IGDCC4, SLC25A36P1, GON4L, ACVR1B, RP11-472F14.4, HSP90B1, CTD-2623N2.3, WSB1, NFE2L3P1, VAV2, GGA3, CHAMP1, N4BP1, NHLH1, NSG2, EDA2R, RBBP6, CTNND1, NCBP3, RP11-326C3.16, CLCN6, ZNF202, MSS51, CLDN22, DRAXINP1,
CC2D1B, RP11-762H8.2, CCDC149, SNRNP70, NTN5, YTHDF1, TCEA1P4, RP11-266L9.3, DNAJB11, LRRC37A3, LRIT3, CALR, CCNK, GPAT4, IGF2BP2, VN1R51P, POU6F1, UBE2FP3, CENATAC, MAPK8IP3, BRPF3, SRRM1, DNHD1, MYO18A, RYK
